convergent extension
Xenopus tropicalis, Gene Ontology annotations

The morphogenetic process in which an epithelium narrows along one axis and lengthens in a perpendicular axis.

Identifier: GO:0060026
Parent terms: is a morphogenesis of an epithelium
Child terms with annotated genes: convergent extension involved in gastrulation (4)
Aspect: biological process
Evidence codes: IBA biological aspect of ancestor; ISS sequence or structural similarity

Genes annotated directly (2):
- nphp3 (nephronophthisis 3 (adolescent)): involved in, IBA
- dvl2 (dishevelled segment polarity protein 2): acts upstream of or within, ISS

Further genes annotated to more specific terms (3):
- fzd7 (frizzled class receptor 7)
- prickle1 (prickle planar cell polarity protein 1)
- vangl2 (VANGL planar cell polarity protein 2)
